# bis(5'-adenosyl)-triphosphatase activity

Organism: Arabidopsis thaliana
Source: Gene Ontology annotations
Aspect: molecular function
Evidence codes: EXP inferred from experiment; IEA electronic annotation; IGI genetic interaction

Catalysis of the reaction: P(1),P(3)-bis(5'-adenosyl) triphosphate + H2O = ADP + AMP + 2 H+.

Genes annotated directly (1):
- FHIT (FRAGILE HISTIDINE TRIAD): enables, EXP PMID:18694747; IGI with FHIT PMID:38563472; IEA

Identifier: GO:0047710
Parent terms: is a pyrophosphatase activity
